Cell type: B cells, Testicle
Species: Mus musculus
Database: singleCellBase
Subtypes: Spermatogonia; Spermatocytes; Haploid spermatids; Leydig cells; Sertoli cells
Papers: Alginate oligosaccharides improve germ cell development and testicular microenvironment to rescue busulfan disrupted spermatogenesis
Tissue: Testicle

Markers, PMID 32194870 (7):
Cd79a, Cd79b, Dazl, Id4, Noc4l, Ptrhd1, Stk31

Markers, PMID 32194870 (6):
- Rec8 (REC8 meiotic recombination protein)
- Cd79b (CD79B antigen)
- Cd79a (CD79A antigen (immunoglobulin-associated alpha))
- Sycp1 (synaptonemal complex protein 1)
- Sycp3 (synaptonemal complex protein 3)
- Spo11 (SPO11 initiator of meiotic double stranded breaks)

Markers, PMID 32194870 (6):
Cd79a, Cd79b, Prm1, PRM23, Tnp1, Tnp2

Markers, PMID 32194870 (5):
- Cd79a (CD79A antigen (immunoglobulin-associated alpha))
- Cd79b (CD79B antigen)
- Hsd3b1 (hydroxy-delta-5-steroid dehydrogenase, 3 beta- and steroid delta-isomerase 1)
- Insl3 (insulin-like 3)
- Star (steroidogenic acute regulatory protein)

Markers, PMID 32194870 (3):
- Cd79a (CD79A antigen (immunoglobulin-associated alpha))
- Cd79b (CD79B antigen)
- Sox9 (SRY (sex determining region Y)-box 9)
